Organism: Drosophila melanogaster
Source: Gene Ontology annotations
Aspect: biological process
Evidence codes: IDA direct assay

Genes annotated directly (1):
- Klp98A (Kinesin-like protein at 98A): involved in, IDA PMID:26659188

GO term: plus-end-directed endosome transport along mitotic spindle midzone microtubule
The directed movement of an endosome towards the plus end of a microtubule, mediated by motor proteins. This process begins with the attachment of an endosome to a microtubule, and ends when the endosome reaches its final destination.
Identifier: GO:0140024
Parent terms: is a plus-end-directed vesicle transport along microtubule
